NAC007 binding targets
Arabidopsis thaliana, Plant Cistrome DAP-seq (O'Malley et al. 2016)

Family: NAC
Product: NAC 007
GEO sample: GSM1925605
Assay: DAP-seq on PCR-amplified, unmethylated leaf genomic DNA
Peaks: 7726
Target rule: peak summit from 1,000 bp upstream to 200 bp downstream of the gene start

Genes with a peak near their start (2444):
3BETAHSD/D1, 5PTase12, A7, AAC3, AAE15, AARE, AATP1, ABAP1, ABC4, ABCA3, ABCA6, ABCA7, ABCA8, ABCB11, ABCB17, ABCB18, ABCB3, ABCC10, ABCC13, ABCC7, ABCF4, ABCG12, ABCG35, ABCI12, ABCI16,
ABCI9, ABIL1, ABO6, ACLB-2, ACP1, ACR8, ACS8, ACX5, ADF4, ADF5, ADF6, ADS4, AFH14, AFO, AGC1.5, AGL101, AGL103, AGL105, AGL50, AGL51, AGL8, AGL83, AGL86, AGL97, AGO3,
AGP12, AGP19, AGP21, AGP6, AHG2, AHL1, AIG1, AIP3, AIRP1, AIRP2, AKR4C8, AL3, AL7, ALDH3H1, ALIS1, ANAC087, ANNAT4, ANX2, AO1, AOX2, APC1, APG5, APK2A, APL, APRR8,
APTX, APX3, APX5, APX6, AR192, ARABIDILLO-1, ARAC5, ARCK1, ARF1, ARFA1D, ARGAH1, ARI12, ARI16, ARI9, ARO1, ARO3, ARP2, ARPC3, ARV1, ASE3, ASL1, ASML2, ASN3, AT1G01100, AT1G01170,
AT1G01180, AT1G01390, AT1G01453, AT1G01630, AT1G01730, AT1G01890, AT1G02540, AT1G02550, AT1G02570, AT1G02670, AT1G02710, AT1G02760, AT1G02830, AT1G03660, AT1G03670, AT1G03720, AT1G03960, AT1G03990, AT1G04340, AT1G04380, AT1G04500, AT1G04501, AT1G04720, AT1G04990, AT1G05270,
AT1G05510, AT1G05615, AT1G05990, AT1G06135, AT1G06148, AT1G06830, AT1G06923, AT1G07190, AT1G07500, AT1G08040, AT1G08340, AT1G08790, AT1G08910, AT1G09150, AT1G09176, AT1G09300, AT1G09794, AT1G09820, AT1G10050, AT1G10090, AT1G10340, AT1G10690, AT1G10780, AT1G10790, AT1G10800,
AT1G10810, AT1G11100, AT1G11110, AT1G11240, AT1G11510, AT1G11520, AT1G11684, AT1G11800, AT1G11850, AT1G11860, AT1G11970, AT1G12211, AT1G12320, AT1G12850, AT1G12855, AT1G12960, AT1G13200, AT1G13310, AT1G13470, AT1G13480, AT1G13485, AT1G13640, AT1G13750, AT1G13755, AT1G13920,
AT1G13930, AT1G14250, AT1G14260, AT1G14270, AT1G14970, AT1G15450, AT1G15850, AT1G15860, AT1G16225, AT1G16560, AT1G16680, AT1G16770, AT1G16858, AT1G16860, AT1G16905, AT1G17160, AT1G17620, AT1G18470, AT1G18486, AT1G18490, AT1G18960, AT1G19020, AT1G19310, AT1G19320, AT1G19390,
AT1G19620, AT1G20070, AT1G20100, AT1G20110, AT1G20120, AT1G20240, AT1G20520, AT1G20530, AT1G20800, AT1G20920, AT1G21470, AT1G21480, AT1G21528, AT1G21695, AT1G21790, AT1G22080, AT1G22430, AT1G22480, AT1G22660, AT1G22700, AT1G23040, AT1G23050, AT1G23052, AT1G23250, AT1G23460,
AT1G23510, AT1G23520, AT1G23530, AT1G23560, AT1G23570, AT1G24420, AT1G24575, AT1G24580, AT1G25260, AT1G25472, AT1G25480, AT1G26270, AT1G26320, AT1G26390, AT1G26410, AT1G26430, AT1G26650, AT1G26720, AT1G26730, AT1G26800, AT1G26970, AT1G27000, AT1G27050, AT1G27260, AT1G27470,
AT1G27480, AT1G27690, AT1G27700, AT1G28000, AT1G28160, AT1G28260, AT1G28280, AT1G28610, AT1G28690, AT1G28700, AT1G28860, AT1G28870, AT1G28880, AT1G29020, AT1G29025, AT1G29100, AT1G29200, AT1G29210, AT1G29465, AT1G29640, AT1G29660, AT1G29720, AT1G29740, AT1G30350, AT1G30440,
AT1G30670, AT1G30760, AT1G30830, AT1G30910, AT1G31080, AT1G31390, AT1G31550, AT1G31720, AT1G31935, AT1G32140, AT1G32160, AT1G32250, AT1G32470, AT1G32740, AT1G32860, AT1G32880, AT1G32910, AT1G32930, AT1G33090, AT1G33290, AT1G33475, AT1G33530, AT1G33670, AT1G33710, AT1G33925,
AT1G34050, AT1G34070, AT1G34110, AT1G34420, AT1G34490, AT1G34575, AT1G34580, AT1G35330, AT1G35350, AT1G35420, AT1G36070, AT1G38630, AT1G43600, AT1G43610, AT1G43630, AT1G44180, AT1G44830, AT1G45238, AT1G45240, AT1G45688, AT1G47280, AT1G47885, AT1G48060, AT1G48220, AT1G48400,
AT1G48510, AT1G48870, AT1G48970, AT1G49032, AT1G49110, AT1G49280, AT1G49350, AT1G49390, AT1G49560, AT1G49900, AT1G49990, AT1G50070, AT1G50100, AT1G50120, AT1G50470, AT1G50575, AT1G50580, AT1G50680, AT1G50690, AT1G50870, AT1G50890, AT1G50970, AT1G51650, AT1G52110, AT1G52220,
AT1G52430, AT1G52450, AT1G52490, AT1G52550, AT1G52680, AT1G52820, AT1G52910, AT1G53010, AT1G53030, AT1G53550, AT1G53633, AT1G53640, AT1G53660, AT1G53705, AT1G53815, AT1G53820, AT1G53930, AT1G54220, AT1G54230, AT1G55040, AT1G55210, AT1G55760, AT1G56045, AT1G56085, AT1G56145,
AT1G56380, AT1G56400, AT1G56670, AT1G57550, AT1G57565, AT1G57760, AT1G57770, AT1G58037, AT1G58120, AT1G58122, AT1G58225, AT1G58245, AT1G59453, AT1G59630, AT1G59865, AT1G60240, AT1G60505, AT1G60750, AT1G61360, AT1G61470, AT1G61610, AT1G61640, AT1G61740, AT1G61770, AT1G62170,
AT1G62520, AT1G62690, AT1G62770, AT1G62820, AT1G62840, AT1G62970, AT1G62981, AT1G63010, AT1G63190, AT1G63530, AT1G63535, AT1G63570, AT1G63855, AT1G64010, AT1G64020, AT1G64050, AT1G64107, AT1G64120, AT1G64130, AT1G64563, AT1G64625, AT1G64800, AT1G64890, AT1G65130, AT1G65140,
AT1G65150, AT1G65170, AT1G65352, AT1G65560, AT1G65570, AT1G65830, AT1G66130, AT1G66290, AT1G66420, AT1G66430, AT1G66510, AT1G66660, AT1G66820, AT1G66860, AT1G66920, AT1G66940, AT1G67000, AT1G67020, AT1G67238, AT1G67520, AT1G67855, AT1G67856, AT1G68526, AT1G68820, AT1G69430,
AT1G69460, AT1G69470, AT1G69630, AT1G69680, AT1G69790, AT1G69990, AT1G70250, AT1G70420, AT1G70550, AT1G70640, AT1G70780, AT1G70782, AT1G71140, AT1G71280, AT1G71290, AT1G71730, AT1G71740, AT1G71780, AT1G71940, AT1G72180, AT1G72500, AT1G72620, AT1G72645, AT1G72800, AT1G72840,
AT1G72900, AT1G73040, AT1G73320, AT1G73340, AT1G73480, AT1G73760, AT1G73770, AT1G73950, AT1G74360, AT1G74610, AT1G74620, AT1G74800, AT1G74820, AT1G74830, AT1G74870, AT1G75060, AT1G75070, AT1G75090, AT1G75260, AT1G75280, AT1G75290, AT1G75510, AT1G75580, AT1G75600, AT1G75860,
AT1G75870, AT1G76630, AT1G76892, AT1G77260, AT1G77270, AT1G77480, AT1G77580, AT1G77730, AT1G77770, AT1G77790, AT1G77890, AT1G77960, AT1G78280, AT1G78520, AT1G78720, AT1G78820, AT1G78940, AT1G78990, AT1G79030, AT1G79150, AT1G79480, AT1G79570, AT1G79640, AT1G80150, AT1G80230,
AT1G80245, AT1G80250, AT1G80620, AT1G80745, AT2G01023, AT2G01870, AT2G01920, AT2G02370, AT2G02410, AT2G02720, AT2G02890, AT2G02900, AT2G02970, AT2G03250, AT2G03380, AT2G03460, AT2G03565, AT2G03610, AT2G03750, AT2G03810, AT2G04845, AT2G04850, AT2G05060, AT2G05320, AT2G05330,
AT2G05360, AT2G05430, AT2G05786, AT2G05790, AT2G06908, AT2G07020, AT2G07213, AT2G07687, AT2G08986, AT2G10340, AT2G10440, AT2G10560, AT2G12170, AT2G12646, AT2G12900, AT2G14500, AT2G15110, AT2G15128, AT2G15130, AT2G15300, AT2G15325, AT2G15640, AT2G15730, AT2G15740, AT2G15880,
AT2G16270, AT2G16405, AT2G16460, AT2G16580, AT2G16810, AT2G17670, AT2G17710, AT2G17723, AT2G17740, AT2G17845, AT2G18193, AT2G18196, AT2G18200, AT2G18270, AT2G18330, AT2G18720, AT2G18721, AT2G18860, AT2G18890, AT2G18900, AT2G19000, AT2G19090, AT2G19120, AT2G19320, AT2G19410,
AT2G19890, AT2G19920, AT2G20030, AT2G20080, AT2G20463, AT2G20500, AT2G20625, AT2G20805, AT2G20921, AT2G20970, AT2G21440, AT2G21480, AT2G21510, AT2G21550, AT2G21760, AT2G21780, AT2G21980, AT2G22580, AT2G22650, AT2G22660, AT2G22795, AT2G23060, AT2G23400, AT2G23834, AT2G24300,
AT2G24310, AT2G24330, AT2G24370, AT2G24380, AT2G24390, AT2G24545, AT2G25330, AT2G25360, AT2G25482, AT2G26470, AT2G26490, AT2G26610, AT2G27060, AT2G27410, AT2G27505, AT2G27630, AT2G27730, AT2G27740, AT2G27790, AT2G28090, AT2G28270, AT2G28570, AT2G28605, AT2G28810, AT2G29040,
AT2G29263, AT2G29290, AT2G29300, AT2G29360, AT2G29670, AT2G29780, AT2G29820, AT2G29860, AT2G29870, AT2G29930, AT2G30220, AT2G30505, AT2G30550, AT2G30942, AT2G31345, AT2G31390, AT2G31410, AT2G31700, AT2G31725, AT2G32070, AT2G32130, AT2G32320, AT2G32500, AT2G32520, AT2G32600,
AT2G32710, AT2G32820, AT2G33090, AT2G33300, AT2G33620, AT2G33855, AT2G34010, AT2G34030, AT2G34170, AT2G34300, AT2G34380, AT2G34540, AT2G34750, AT2G34820, AT2G34890, AT2G35120, AT2G35410, AT2G35420, AT2G35430, AT2G35900, AT2G36110, AT2G36500, AT2G36540, AT2G36570, AT2G37150,
AT2G37160, AT2G37660, AT2G37800, AT2G37840, AT2G38100, AT2G38150, AT2G38350, AT2G38500, AT2G38580, AT2G38690, AT2G38790, AT2G38900, AT2G39855, AT2G39870, AT2G40070, AT2G40095, AT2G40400, AT2G40450, AT2G40860, AT2G41150, AT2G41415, AT2G41451, AT2G41473, AT2G41770, AT2G41780,
AT2G41820, AT2G41950, AT2G42180, AT2G42190, AT2G42290, AT2G42300, AT2G42370, AT2G42670, AT2G42910, AT2G43180, AT2G43230, AT2G43240, AT2G43250, AT2G43340, AT2G43700, AT2G43740, AT2G43890, AT2G43930, AT2G43960, AT2G44390, AT2G44400, AT2G44760, AT2G44925, AT2G44930, AT2G44940,
AT2G45040, AT2G45750, AT2G46170, AT2G46308, AT2G46735, AT2G46850, AT2G47560, AT2G47740, AT2G47880, AT2G48075, AT2G48080, AT3G01030, AT3G01060, AT3G01085, AT3G01190, AT3G01202, AT3G01313, AT3G01316, AT3G01322, AT3G01345, AT3G01450, AT3G01513, AT3G02100, AT3G02390, AT3G02590,
AT3G02610, AT3G02650, AT3G02670, AT3G02840, AT3G03130, AT3G03140, AT3G03405, AT3G03510, AT3G04150, AT3G04200, AT3G04330, AT3G04545, AT3G04550, AT3G04590, AT3G04600, AT3G04820, AT3G05150, AT3G05327, AT3G05350, AT3G05746, AT3G05810, AT3G05858, AT3G05905, AT3G05990, AT3G06000,
AT3G06035, AT3G06090, AT3G06220, AT3G06330, AT3G06460, AT3G06640, AT3G07115, AT3G07310, AT3G07570, AT3G07820, AT3G08520, AT3G08530, AT3G08670, AT3G09320, AT3G09510, AT3G09540, AT3G09550, AT3G09980, AT3G10320, AT3G10430, AT3G10440, AT3G10460, AT3G10590, AT3G10986, AT3G11350,
AT3G11380, AT3G11385, AT3G11510, AT3G11560, AT3G11770, AT3G12420, AT3G12730, AT3G12775, AT3G12850, AT3G12860, AT3G13010, AT3G13230, AT3G13600, AT3G14360, AT3G14431, AT3G14855, AT3G15040, AT3G15055, AT3G15534, AT3G15770, AT3G16350, AT3G16510, AT3G16600, AT3G16680, AT3G16780,
AT3G16880, AT3G16930, AT3G17530, AT3G17740, AT3G17750, AT3G18050, AT3G18120, AT3G18170, AT3G18450, AT3G18460, AT3G18670, AT3G18680, AT3G18840, AT3G19230, AT3G19235, AT3G19240, AT3G19508, AT3G19530, AT3G19610, AT3G19615, AT3G19790, AT3G19940, AT3G20200, AT3G20220, AT3G20260,
AT3G20490, AT3G20680, AT3G20710, AT3G20720, AT3G20978, AT3G21000, AT3G21120, AT3G21130, AT3G21215, AT3G21338, AT3G21570, AT3G21650, AT3G21660, AT3G21755, AT3G21781, AT3G21790, AT3G22030, AT3G22104, AT3G22410, AT3G22440, AT3G22690, AT3G22720, AT3G22723, AT3G22770, AT3G23175,
AT3G23255, AT3G23460, AT3G23760, AT3G23770, AT3G23880, AT3G24216, AT3G24250, AT3G24450, AT3G24535, AT3G24710, AT3G24840, AT3G25120, AT3G25130, AT3G25200, AT3G25550, AT3G25590, AT3G25597, AT3G25600, AT3G25960, AT3G26130, AT3G26490, AT3G26580, AT3G26910, AT3G27090, AT3G27230,
AT3G27390, AT3G27770, AT3G28510, AT3G28540, AT3G28570, AT3G28580, AT3G28610, AT3G28900, AT3G30705, AT3G42180, AT3G42770, AT3G43430, AT3G43431, AT3G43623, AT3G43750, AT3G43940, AT3G43950, AT3G44006, AT3G44755, AT3G44760, AT3G44780, AT3G44783, AT3G45040, AT3G45310, AT3G45320,
AT3G45330, AT3G45390, AT3G45510, AT3G45670, AT3G45730, AT3G45740, AT3G45760, AT3G46070, AT3G46260, AT3G46720, AT3G46760, AT3G46800, AT3G46870, AT3G46890, AT3G46920, AT3G46930, AT3G47010, AT3G47180, AT3G47610, AT3G47660, AT3G48020, AT3G48210, AT3G48275, AT3G48450, AT3G48790,
AT3G48840, AT3G48940, AT3G49051, AT3G49055, AT3G49305, AT3G49810, AT3G49890, AT3G49970, AT3G50190, AT3G50290, AT3G50400, AT3G50620, AT3G50674, AT3G50835, AT3G50910, AT3G50990, AT3G51265, AT3G51270, AT3G51320, AT3G51325, AT3G51360, AT3G51580, AT3G52260, AT3G52285, AT3G52320,
AT3G52330, AT3G52345, AT3G52350, AT3G52760, AT3G52830, AT3G53010, AT3G53040, AT3G53320, AT3G53400, AT3G53402, AT3G53490, AT3G53550, AT3G53650, AT3G53810, AT3G54000, AT3G54040, AT3G54130, AT3G54290, AT3G54310, AT3G54410, AT3G54780, AT3G55650, AT3G55890, AT3G55920, AT3G56050,
AT3G56160, AT3G56350, AT3G56360, AT3G56410, AT3G56510, AT3G56580, AT3G56810, AT3G56930, AT3G57020, AT3G57250, AT3G57450, AT3G57460, AT3G57540, AT3G57680, AT3G57790, AT3G57800, AT3G57930, AT3G57940, AT3G57950, AT3G58020, AT3G58210, AT3G58220, AT3G58250, AT3G58340, AT3G58400,
AT3G58410, AT3G58730, AT3G58820, AT3G58860, AT3G58877, AT3G59110, AT3G59170, AT3G59200, AT3G59240, AT3G59270, AT3G59455, AT3G59840, AT3G59890, AT3G60050, AT3G60070, AT3G60075, AT3G60080, AT3G60090, AT3G60110, AT3G60328, AT3G60410, AT3G60560, AT3G60960, AT3G61035, AT3G61300,
AT3G61389, AT3G61610, AT3G61930, AT3G61950, AT3G62040, AT3G62050, AT3G62120, AT3G62590, AT3G62620, AT3G62840, AT3G63003, AT3G63006, AT3G63050, AT3G63290, AT3G63320, AT3G63360, AT4G00560, AT4G00600, AT4G00610, AT4G00780, AT4G01230, AT4G01328, AT4G01330, AT4G01700, AT4G01703,
AT4G01760, AT4G01810, AT4G02230, AT4G02760, AT4G02870, AT4G03175, AT4G03200, AT4G03285, AT4G03290, AT4G03965, AT4G04090, AT4G04260, AT4G04972, AT4G04980, AT4G05240, AT4G05260, AT4G05265, AT4G05270, AT4G05310, AT4G05380, AT4G05494, AT4G05497, AT4G05540, AT4G08267, AT4G08280,
AT4G08351, AT4G08360, AT4G08455, AT4G08530, AT4G08640, AT4G08730, AT4G08740, AT4G08760, AT4G08910, AT4G09100, AT4G09120, AT4G09130, AT4G09300, AT4G09440, AT4G09630, AT4G09940, AT4G09970, AT4G10010, AT4G10290, AT4G10430, AT4G10507, AT4G10510, AT4G10596, AT4G10820, AT4G11560,
AT4G11570, AT4G11580, AT4G11590, AT4G11655, AT4G11680, AT4G11690, AT4G12065, AT4G12170, AT4G12190, AT4G12600, AT4G12735, AT4G13200, AT4G13210, AT4G13550, AT4G13620, AT4G13840, AT4G14190, AT4G14225, AT4G14530, AT4G14615, AT4G14780, AT4G15040, AT4G15810, AT4G15820, AT4G16030,
AT4G16050, AT4G16230, AT4G16355, AT4G16410, AT4G16530, AT4G16720, AT4G16745, AT4G16920, AT4G16930, AT4G17210, AT4G17260, AT4G17270, AT4G17560, AT4G17713, AT4G17780, AT4G17990, AT4G18100, AT4G18230, AT4G18450, AT4G18490, AT4G18540, AT4G19360, AT4G19370, AT4G19400, AT4G19570,
AT4G19670, AT4G19720, AT4G19820, AT4G20095, AT4G20200, AT4G20250, AT4G20290, AT4G20420, AT4G21250, AT4G21260, AT4G21366, AT4G21700, AT4G21705, AT4G21770, AT4G21780, AT4G22265, AT4G22470, AT4G22592, AT4G22754, AT4G22758, AT4G23330, AT4G23510, AT4G23780, AT4G23900, AT4G25770,
AT4G25780, AT4G26370, AT4G26375, AT4G26380, AT4G26582, AT4G26830, AT4G27595, AT4G27900, AT4G28000, AT4G28140, AT4G28200, AT4G28330, AT4G28405, AT4G28430, AT4G28450, AT4G28460, AT4G28480, AT4G28790, AT4G29030, AT4G29450, AT4G29710, AT4G29905, AT4G30020, AT4G30030, AT4G30050,
AT4G30310, AT4G30330, AT4G30650, AT4G30662, AT4G30872, AT4G31010, AT4G31070, AT4G31170, AT4G31200, AT4G31398, AT4G31460, AT4G31615, AT4G31620, AT4G31660, AT4G32440, AT4G32785, AT4G32790, AT4G33040, AT4G33150, AT4G33170, AT4G33280, AT4G33610, AT4G33900, AT4G33970, AT4G34215,
AT4G34220, AT4G34330, AT4G34560, AT4G34730, AT4G34780, AT4G34930, AT4G34950, AT4G35025, AT4G35030, AT4G35510, AT4G35670, AT4G35985, AT4G36120, AT4G36130, AT4G36180, AT4G36190, AT4G36420, AT4G36560, AT4G36610, AT4G36790, AT4G36988, AT4G37170, AT4G37175, AT4G37409, AT4G37510,
AT4G37710, AT4G37820, AT4G37860, AT4G38050, AT4G38052, AT4G38350, AT4G38552, AT4G38560, AT4G38840, AT4G38870, AT4G39110, AT4G39290, AT4G39300, AT4G39345, AT4G39530, AT4G39670, AT4G39700, AT4G39840, AT4G40085, AT5G01030, AT5G01120, AT5G01215, AT5G01320, AT5G01734, AT5G01740,
AT5G01890, AT5G02000, AT5G02385, AT5G02460, AT5G02960, AT5G02970, AT5G03450, AT5G03452, AT5G03668, AT5G03810, AT5G04267, AT5G05020, AT5G05750, AT5G05880, AT5G05900, AT5G05910, AT5G05985, AT5G06010, AT5G06450, AT5G07090, AT5G07135, AT5G07340, AT5G07600, AT5G07610, AT5G07810,
AT5G08340, AT5G08390, AT5G09280, AT5G09290, AT5G09480, AT5G09560, AT5G09770, AT5G09850, AT5G10210, AT5G10340, AT5G10570, AT5G10620, AT5G10660, AT5G10690, AT5G10695, AT5G11325, AT5G11490, AT5G11820, AT5G11830, AT5G11930, AT5G11990, AT5G12100, AT5G12300, AT5G13340, AT5G13350,
AT5G13845, AT5G13880, AT5G14011, AT5G14470, AT5G14602, AT5G14690, AT5G14700, AT5G14890, AT5G14990, AT5G15050, AT5G15570, AT5G15750, AT5G16300, AT5G16360, AT5G16420, AT5G16810, AT5G17090, AT5G17350, AT5G17380, AT5G17650, AT5G17730, AT5G17980, AT5G18090, AT5G18160, AT5G18420,
AT5G18850, AT5G18910, AT5G18920, AT5G18970, AT5G19473, AT5G19670, AT5G19850, AT5G19860, AT5G20260, AT5G20660, AT5G20885, AT5G22190, AT5G22545, AT5G22660, AT5G22791, AT5G22850, AT5G23710, AT5G24000, AT5G24010, AT5G24040, AT5G24080, AT5G24316, AT5G24390, AT5G24879, AT5G24880,
AT5G24940, AT5G25040, AT5G25050, AT5G25102, AT5G25170, AT5G25320, AT5G25330, AT5G25420, AT5G25430, AT5G25470, AT5G25550, AT5G25560, AT5G26100, AT5G26114, AT5G26130, AT5G26300, AT5G26731, AT5G26740, AT5G27310, AT5G27920, AT5G27945, AT5G28010, AT5G28190, AT5G28320, AT5G33370,
AT5G33421, AT5G35610, AT5G35631, AT5G35640, AT5G35660, AT5G35730, AT5G35950, AT5G36190, AT5G36260, AT5G36280, AT5G37050, AT5G37140, AT5G37200, AT5G37210, AT5G37220, AT5G37320, AT5G37410, AT5G37420, AT5G37430, AT5G37540, AT5G37920, AT5G38250, AT5G38270, AT5G38386, AT5G38396,
AT5G38490, AT5G38850, AT5G39230, AT5G39380, AT5G39390, AT5G39430, AT5G39450, AT5G39460, AT5G39580, AT5G39581, AT5G39940, AT5G40140, AT5G40400, AT5G40880, AT5G41550, AT5G41765, AT5G41774, AT5G41780, AT5G42010, AT5G42203, AT5G42223, AT5G42490, AT5G42850, AT5G42895, AT5G43390,
AT5G43400, AT5G43440, AT5G43450, AT5G43460, AT5G43520, AT5G43560, AT5G44345, AT5G44375, AT5G44540, AT5G44550, AT5G44770, AT5G44950, AT5G44960, AT5G44990, AT5G45573, AT5G45990, AT5G46105, AT5G46270, AT5G46490, AT5G46510, AT5G46640, AT5G47306, AT5G47440, AT5G47590, AT5G48385,
AT5G48500, AT5G48510, AT5G48690, AT5G48710, AT5G48730, AT5G48900, AT5G48940, AT5G49060, AT5G49280, AT5G49320, AT5G49350, AT5G49640, AT5G49780, AT5G49900, AT5G50230, AT5G51110, AT5G51260, AT5G51360, AT5G51470, AT5G51840, AT5G51890, AT5G52270, AT5G52330, AT5G52420, AT5G52780,
AT5G52990, AT5G53490, AT5G53635, AT5G53640, AT5G53650, AT5G53770, AT5G53960, AT5G54365, AT5G54370, AT5G54375, AT5G54460, AT5G54760, AT5G54820, AT5G54850, AT5G54855, AT5G54940, AT5G55055, AT5G55060, AT5G55150, AT5G55290, AT5G55830, AT5G55840, AT5G55856, AT5G55950, AT5G56120,
AT5G56400, AT5G56530, AT5G56560, AT5G56890, AT5G57080, AT5G57270, AT5G57345, AT5G57410, AT5G57730, AT5G57960, AT5G57970, AT5G58110, AT5G58390, AT5G58412, AT5G58720, AT5G58980, AT5G58990, AT5G59050, AT5G59055, AT5G59060, AT5G59070, AT5G59540, AT5G59960, AT5G60060, AT5G60070,
AT5G60080, AT5G60310, AT5G60330, AT5G60335, AT5G60520, AT5G60610, AT5G60650, AT5G61340, AT5G61510, AT5G61890, AT5G62150, AT5G62340, AT5G62780, AT5G62970, AT5G63690, AT5G64030, AT5G64090, AT5G64110, AT5G64220, AT5G64450, AT5G64460, AT5G64500, AT5G64640, AT5G64780, AT5G65030,
AT5G65130, AT5G65180, AT5G65240, AT5G65305, AT5G65920, AT5G66050, AT5G67220, AT5G67410, AT5G67540, AT5G67640, ATAN11, ATBRXL2, ATCHX5, ATG18B, ATK3, ATL43, ATL63, ATLIG4, ATMAP65-6, ATOEP16-4, ATPMEPCRD, ATSRL1, ATUBC2-1, BAG2, BAP2,
BAS, BASL, BAT1, BCS1, BG3, BGAL12, BGAL8, BGAL9, BGLU1, BGLU46, BHLH100, BHLH101, BHLH32, BIG, BIP3, BIR6, BLH11, BLT, BON2, BOR5, BPS3, BRH1, BUB3.1, BUB3.2, BZIP24,
BZIP49, bZIP68, C/VIF1, CA2, CAL, CAM3, CAN, CAO, CASP1, CAT4, CAT9, CAX1, CAX6, CB5-C, CBF2, CBL, CBL7, CBSX3, CCD8, CCL, CDC25, CDG1, CDKC;1, CEL5, CEN2,
CEP3, CER7, CERK1, CESA4, CESA9, CHI, CHLM, CHX20, CHX24, CHX3, CHX6A, CID6, CID7, CIP1, CIP4, CIPK17, CIPK19, CKB3, ckl12, CKL6, CKS, CLE1, CLE10, CLE12, CLE16,
CLE20, CLE9, CLL1, CNGC15, CNGC16, COBL10, COBL6, COPT5, cpHsc70-2, CPK14, CPK16, CPK20, CPK25, CPK26, CPK29, CPK31, CPK5, CRD1, CRF12, CRF5, CRF6, CRF7, CRF8, CRK12, CRK13,
CRK16, CRK30, CRK31, CRK36, CRK40, CRL, CRR28, CRT1b, CRTISO, CRY2, CSI1, CSLB01, CSLB02, CSLB03, CTL2, CUL3B, CYC1BAT, CYCA3;3, CYCD7;1, CYCP4;3, CYP702A3, CYP704A1, CYP704B1, CYP706A3, CYP706A7,
CYP710A1, CYP710A3, CYP71A25, CYP71B13, CYP71B23, CYP71B34, CYP71B38, CYP71B9, CYP76C2, CYP76G1, CYP83B1, CYP86C2, CYP86C3, CYP88A3, CYP89A6, CYP89A9, CYP96A1, CYP96A2, CYSA, DAA1, DAN1, DAR2, DAZ1, DAZ2, DBP1,
DBR1, DCAF1, DCL4, DCP1, DEG3, DEP, DFB, DG1, DGK1, DGK3, DGS1, DHAR2, DIR6, DJ1A, DOF4.7, DOX1, DPB, DPD1, DREB19, DREB2B, DREB2C, DRH1, DRP4A, DRP4C, DRP5A,
DRT112, DUF4, DUO3, DUR, DYT1, EBS3, EC1.2, EC1.3, ECT8, EDA31, EDA35, eIF6B, EIR1, ELF5A-3, EMB1270, EMB2217, EMB2271, emb2394, emb2731, EMB3006, EMF1, ENDO5, ENO1, ENODL16, ENODL20,
EPR1, ERCC1, ERD7, ERF2, ERF8, ERH3, ERL1, ERL2, ESK1, ESP, ETG1, EXO70C2, EXO70G2, EXO70H1, EXPA10, EXPA12, EXPA14, EXPA4, EXPA5, FAD5, FAH1, FAP3, FBD1, FDM3, FHY1,
FIM1, FKBP13, FLA12, FLA17, FLS5, FRA1, FRO8, ftsh10, FUC1, FUM2, FUS12, FUT11, FY, G18F, G3Pp2, G4, GAD5, GAE3, GALS2, GATA23, GAUT14, GER1, GFAT, GGH3, GGPS2,
GH9A1, GH9B16, GlcNAc1pUT2, GLE1, GLN1;4, GLP10, GLP4, GLR2.4, GLR2.9, GLR3.4, GLX2-4, GLYI8, GME, GNA1, GPAT5, GRH1, GRP19, GRP5, GSL04, GSL09, GSNAP, GSTF12, GSTF4, GSTF7, GSTU14,
GSTU18, GSTU2, GSTU22, GSTU7, GT72B1, GTE3, GUS2, GXM3, HA4, HA7, HA8, HAC12, HAI1, HB16, HB2, HB30, HCD1, HCEF1, HCF173, HDA18, HDG7, HDH, HEMA2, HEMA3, hemf2,
HGO, HIR1, HIR2, HIS1-3, HIS4, HLS1, HMA2, HMGB3, HMT-1, HO4, HOG1, HOL2, Hop2, HOS3-1, HSBP, HSF4, HSFA3, HSFA7A, HSFB4, HSL1, HT1, HVA22J, HWS, IAA18, IAA20,
IAA29, IAA31, ICK1, ICK5, IDA, IDH-IV, IDH-V, IDH1, ILL5, ILR2, IPMI2, IPP2, IPT2, IQD10, iqd17, IQD18, IQD26, IQD3, IRT3, IRX1, IRX14-L, IRX3, ISI1, JAC1, KAC2,
KIS, KLCR1, KLCR3, KOB1, KPL, LAC17, LAP3, LAS, LCB1, LCBK1, LCD, LCR2, LCR32, LCR38, LCR50, LCR55, LCR56, LCR60, LCR76, LEA7, LEP, LHT7, LIF2, LON4, LPLAT2,
LRX1, LSF1, LTL1, LUL2, MAC5B, MAN1, MAP1B, MAP2B, MAP65-2, MAP65-8, MAP65-9, MBD4, MBD9, MBF1A, MCM5, MEB1, MEE27, MEE48, MEE66, MEF18, MEF22, MES10, MGD1, MGP4, MIF3,
MIOX2, MIR156h, MIR167c, MIR172d, MIR393b, MIR399c, MIR416, MIR822, MIR834, MKK5, MKK8, ML3, MLO13, MMH-1, MMZ1, MOL1, MPK1, MPK16, MPK20, MS2, MSL5, MSL6, MTM1, MYB120, MYB46,
MYB49, MYB77, MYB83, MYB88, MYB97, NAC010, NAC023, NAC041, NAC042, NAC046, NAC052, NAC053, NAC062, NAC070, NAC073, NAC077, NAC083, NACA3, NACA5, NAKR3, NAPRT1, NAT7, NDL3, NDP1, Nek7,
NF-YB3, NF-YB8, NFD3, NHL25, NIMIN1, NPC4, NRAMP6, NRPB6B, NRPD1A, NTL, NUDT11, NYC1, OFP17, OFP3, OFP4, OPT3, OPT5, OTP86, p24delta5, PAB1, PAP1, PAP18, PAP22, PAP28, PAP6,
PARG2, PCAP1, PDE247, PDE327, PDLP1, PDLP7, PDLP8, PDV2, PDX1.2, PER64, PERK11, PERK14, PERK5, PERK9, PEX11D, PFK6, PFK7, PGSIP1, PGSIP3, PHB4, PHB5, PHE1, PHOT1, PHS1, PHT1;5,
PI, PIF7, PIMT1, PIMT2, PIPK11, PIR121, PIRL3, PIRL6, PKS2, PKT4, PLA2-GAMMA, PLDALPHA3, PLIM2b, PLL5, PLSP1, PLT2, PMT1, PP2-A3, PP2-B10, PP2C5, PPa3, PPa5, PQL3, PRA1.A2, PRA8,
PRB1, PRMT10, PRMT6, PRP39-2, PRX52, PSAH2, PSB28, PSD2, PSKR2, PTAC16, PTEN1, PTR4, PTR5, PUB12, PUB15, PUM21, PUM22, PUM24, PUP6, PUR7, PWD, PXY, PYD4, PYL2, RAB28,
RABA1g, RABG3B, RAC2, RAD5, RALF23, RALFL19, RALFL20, RALFL24, RALFL29, RALFL5, RBL4, RBOHB, RCI2A, REM22, RFC1, RGP3, RGTA2, RHS16, RIC3, RIC5, RID2, RK3, RKD2, RKD4, RLK,
RLK1, RLM1, RLP20, RLP23, RLP30, RLP36, RLP55, RLP7, ROC4, ROD1, ROPGEF10, ROPGEF3, ROPGEF5, ROPGEF7, ROPGEF9, RPD1, RPK2, RPN1B, RPS5, RPS6, RPT5B, RR16, RR17, RR18, RR20,
RRP41, RTFL10, RTFL11, RTFL2, RTFL9, RTM2, RUS2, RUXF, RWA1, SAH7, SAL2, SAMBA, SARA1A, SAUR15, SAUR20, SBTI1.1, SCAMP4, SCE1, SCP2, scpl20, scpl28, scpl44, SCPL45, SCPL7, SCRL13,
SCRL23, SDH1-2, SDP1-LIKE, SEC15A, SERAT2;1, SHH1, SIM, SIP4, SK10, SK13, SK21, SK7, SLAH1, SLK2, SLK3, SMAP2, smB, SmD3, SNL1, SP1L5, SPDS3, SPK1, SPL7, SPP1, SPP2,
SPPL2, SPPL5, SQS2, SR30, SRF4, SRO3, SRP2, SRS, SS3, SS4, ST2A, STP6, SUC6, SUC7, SUC9, SUMO1, SUT2, SUVR2, SVL4, SYD, SYP112, SYTB, SYTD, TAF11b, TAF14,
TAP38, TAPX, TAS3, TASIR-ARF, TBL14, TBL19, TBL24, TBL3, TBL33, TBP1, TCH4, TDX, TES, TET13, TET14, TET16, TGA7, TGG2, TGG3, THA1, THFS, THH1, THO1, TIL, TIM17-1,
TIM50, TMN6, TOC33, TOC64-V, TOP1BETA, TPL, TPPG, TPR12, TPR13, TPS02, TPX1, TPX2, TRFL1, TRFL4, TRM3, TRM30, TRM6, TRXF2, TSO1, TTG2, TUB4, TUB6, TXND9, U1A, U6-29,
UBA 2, UBC29, UBC33, UBP18, UBQ11, UBQ12, UCP3, UGD2, UGE3, UGT73C2, UGT73C6, UGT74B1, UGT74D1, UGT76C1, UGT76D1, UGT85A1, UGT85A4, UKL5, ULI3, UMAMIT28, UMAMIT42, UMAMIT7, UNE12, UNE14, UNE9,
UPS1, URH2, UXS3, UXS5, VAB2, VAG2, VAMP721, VAMP724, VAMP726, VEL1, VIM5, VOZ2, VPS34, VSR5, VSR7, WAK2, WAK3, WAK5, WAKL5, WDL1, WIH3, WOX10, WOX11, WPP1, WRKY20,
WRKY25, WRKY49, WRKY75, XIC, XIP1, XLG1, XLG2, XRCC3, XTH10, XTH19, XTR6, XYP1, YKT61, YLMG1-2, YSL2, YUC4, YUC8, ZF2, ZFP11
